Organism: Macaca mulatta
Source: Gene Ontology annotations
Aspect: molecular function
Evidence codes: IEA electronic annotation

Genes annotated directly (1):
- P2RX5 (purinergic receptor P2X 5): enables, IEA

Further genes annotated to more specific terms (41):
- ANO1 (anoctamin 1)
- ANO10 (anoctamin 10)
- ANO4 (anoctamin 4)
- ANO5 (anoctamin 5)
- ANO6 (anoctamin 6)
- ANO8 (anoctamin 8)
- AQP6 (aquaporin 6)
- BEST1 (bestrophin 1)
- BEST3 (bestrophin 3)
- BEST4 (bestrophin 4)
- CFTR (CF transmembrane conductance regulator)
- CLCA1 (chloride channel accessory 1)
- CLCA2 (chloride channel accessory 2)
- CLCA4 (chloride channel accessory 4)
- GABRA1 (gamma-aminobutyric acid type A receptor subunit alpha1)
- GABRA2 (gamma-aminobutyric acid type A receptor subunit alpha2)
- GABRA3 (gamma-aminobutyric acid type A receptor subunit alpha3)
- GABRA5 (gamma-aminobutyric acid type A receptor subunit alpha5)
- GABRB1 (gamma-aminobutyric acid type A receptor subunit beta1)
- GABRB2 (gamma-aminobutyric acid type A receptor subunit beta2)
- GABRB3 (gamma-aminobutyric acid type A receptor subunit beta3)
- GABRD (gamma-aminobutyric acid type A receptor subunit delta)
- GABRE (gamma-aminobutyric acid type A receptor subunit epsilon)
- GABRG2 (gamma-aminobutyric acid type A receptor subunit gamma2)
- GABRP (gamma-aminobutyric acid type A receptor subunit pi)
- GABRQ (gamma-aminobutyric acid type A receptor subunit theta)
- GABRR1 (gamma-aminobutyric acid type A receptor subunit rho1)
- GABRR2 (gamma-aminobutyric acid type A receptor subunit rho2)
- GABRR3 (gamma-aminobutyric acid type A receptor subunit rho3)
- GLRA1 (glycine receptor alpha 1)
- GLRA2 (glycine receptor alpha 2)
- GLRA3 (glycine receptor alpha 3)
- GLRA4 (glycine receptor alpha 4)
- GLRB (glycine receptor beta)
- LOC100425888
- LOC715292 (calcium-activated chloride channel regulator 1-like)
- PACC1 (proton activated chloride channel 1)
- SLC17A7 (solute carrier family 17 member 7)
- TTYH1 (tweety family member 1)
- TTYH2 (tweety family member 2)
- TTYH3 (tweety family member 3)

GO term: ligand-gated monoatomic anion channel activity
Enables the transmembrane transfer of an inorganic anion by a channel that opens when a specific ligand has been bound by the channel complex or one of its constituent parts.
Identifier: GO:0099095
Parent terms: is a monoatomic anion channel activity; is a ligand-gated monoatomic ion channel activity
Child terms with annotated genes: intracellularly calcium-gated chloride channel activity (17); intracellularly ATP-gated chloride channel activity (1); extracellularly glutamate-gated chloride channel activity (1); extracellularly glycine-gated chloride channel activity (5); GABA-gated chloride ion channel activity (15); glycine-gated chloride ion channel activity (2); pH-gated chloride channel activity (2)
